ZUP1 (Homo sapiens): relations recorded in curated interaction databases

ZUP1 interacts with ACTA2 (BioGRID) [PMID 29563501]; ACTB (BioGRID) [PMID 29563501]; ACTR1A (BioGRID) [PMID 29576527]; AFG2B (BioGRID) [PMID 29576527]; AGTPBP1 (BioGRID) [PMID 29576527]; ALB (BioGRID) [PMID 29563501]; ALDH18A1 (BioGRID) [PMID 29576527]; AMBRA1 (BioGRID) [PMID 29563501]; ANXA2 (BioGRID) [PMID 29563501]; ARG1 (BioGRID) [PMID 29563501]; ARHGAP45 (IntAct/BioGRID) [PMID 32296183]; ASPM (BioGRID) [PMID 29563501]; BAG6 (BioGRID) [PMID 29563501]; BLM (BioGRID) [PMID 29576527]; BLMH (BioGRID) [PMID 29563501]; C2CD5 (BioGRID) [PMID 29576527]; CAD (BioGRID) [PMID 29563501]; CAND1 (BioGRID) [PMID 29563501]; CASP14 (BioGRID) [PMID 29563501]; CAT (BioGRID) [PMID 29563501]; CCAR2 (BioGRID) [PMID 29563501]; CCDC22 (BioGRID) [PMID 29576527]; CCDC93 (BioGRID) [PMID 29576527]; CCT2 (BioGRID) [PMID 29563501]; CDKN2A (IntAct/BioGRID) [PMID 27229929].
ZUP1 interacts with CFTR (IntAct) [PMID 35156780]; CHD4 (BioGRID) [PMID 29576527]; CHTF18 (BioGRID) [PMID 29576527]; CHTF8 (BioGRID) [PMID 29576527]; CLN8 (BioGRID) [PMID 23142642]; CPVL (BioGRID) [PMID 29563501]; CSE1L (BioGRID) [PMID 29563501]; CSTA (BioGRID) [PMID 29563501]; CTCF (BioGRID) [PMID 29576527]; DARS2 (BioGRID) [PMID 29576527]; DCD (BioGRID) [PMID 29563501]; DDB1 (BioGRID) [PMID 29563501]; DDB2 (BioGRID) [PMID 29576527]; DECR2 (BioGRID) [PMID 29576527]; DEPDC5 (BioGRID) [PMID 29576527]; DHRS4 (BioGRID) [PMID 29576527]; DMXL2 (BioGRID) [PMID 29576527]; DNAJA1 (BioGRID) [PMID 29563501]; DSC1 (BioGRID) [PMID 29563501]; DSCC1 (BioGRID) [PMID 29576527]; DSG1 (BioGRID) [PMID 29563501]; DSP (BioGRID) [PMID 29563501]; DTNB (BioGRID) [PMID 29576527]; DYNC1H1 (BioGRID) [PMID 29563501]; EIF4A1 (BioGRID) [PMID 29563501].
ZUP1 interacts with EIPR1 (BioGRID) [PMID 29576527]; ENTR1 (BioGRID) [PMID 29576527]; EXOC3 (BioGRID) [PMID 29576527]; FASN (BioGRID) [PMID 29563501]; FIBP (BioGRID) [PMID 29576527]; FKBP15 (BioGRID) [PMID 29576527]; FLG2 (BioGRID) [PMID 29563501]; FNBP1 (BioGRID) [PMID 29576527]; FRYL (BioGRID) [PMID 29576527]; GAPDH (BioGRID) [PMID 29563501]; GATA2 (BioGRID) [PMID 29576527]; GFAP (BioGRID) [PMID 29563501]; GH1 (BioGRID) [PMID 29563501]; GTF2I (BioGRID) [PMID 29576527]; HELZ2 (BioGRID) [PMID 29576527]; HNRNPM (BioGRID) [PMID 29563501]; HOMER1 (BioGRID) [PMID 29576527]; HRNR (BioGRID) [PMID 29563501]; HSDL2 (BioGRID) [PMID 29576527]; HSPA1A (BioGRID) [PMID 29563501]; HSPA1B (BioGRID) [PMID 29563501]; HSPA1L (BioGRID) [PMID 29563501]; HSPA2 (BioGRID) [PMID 29563501]; HSPA5 (BioGRID) [PMID 29563501]; HSPA7 (BioGRID) [PMID 29563501].
ZUP1 interacts with HSPA8 (BioGRID) [PMID 29563501]; HUWE1 (BioGRID) [PMID 29563501]; IFT70A (BioGRID) [PMID 29576527]; IFT74 (BioGRID) [PMID 29576527]; IFT80 (BioGRID) [PMID 29576527]; INO80 (BioGRID) [PMID 29576527]; IPO5 (BioGRID) [PMID 29563501]; JUP (BioGRID) [PMID 29563501]; KICS2 (BioGRID) [PMID 29576527]; KIF7 (BioGRID) [PMID 29576527]; KPRP (BioGRID) [PMID 29563501]; KRT1 (BioGRID) [PMID 29563501]; KRT10 (BioGRID) [PMID 29563501]; KRT13 (BioGRID) [PMID 29563501]; KRT14 (BioGRID) [PMID 29563501]; KRT16 (BioGRID) [PMID 29563501]; KRT17 (BioGRID) [PMID 29563501]; KRT2 (BioGRID) [PMID 29563501]; KRT3 (BioGRID) [PMID 29563501]; KRT4 (BioGRID) [PMID 29563501]; KRT5 (BioGRID) [PMID 29563501]; KRT6A (BioGRID) [PMID 29563501]; KRT6B (BioGRID) [PMID 29563501]; KRT77 (BioGRID) [PMID 29563501]; KRT78 (BioGRID) [PMID 29563501].
ZUP1 interacts with KRT80 (BioGRID) [PMID 29563501]; KRT9 (BioGRID) [PMID 29563501]; LRCH1 (BioGRID) [PMID 29576527]; MATR3 (BioGRID) [PMID 29563501]; MLST8 (BioGRID) [PMID 29576527]; MMP14 (IntAct/BioGRID) [PMID 32296183]; MRPS7 (BioGRID) [PMID 29576527]; MSH2 (BioGRID) [PMID 29576527]; MSH6 (BioGRID) [PMID 29576527]; MTOR (BioGRID) [PMID 29576527]; NCAPD3 (BioGRID) [PMID 29576527]; NF1 (BioGRID) [PMID 29576527]; PECR (BioGRID) [PMID 29576527]; PKN3 (BioGRID) [PMID 29576527]; POLE (BioGRID) [PMID 29576527]; POLE2 (BioGRID) [PMID 29576527]; POLE4 (BioGRID) [PMID 29576527]; POLR2B (BioGRID) [PMID 29563501]; PRMT5 (IntAct/BioGRID) [PMID 23455924]; PRPF8 (BioGRID) [PMID 29563501]; PSMA1 (BioGRID) [PMID 29563501]; RAD50 (BioGRID) [PMID 29576527]; RELCH (BioGRID) [PMID 29563501]; RICTOR (BioGRID) [PMID 29576527]; RIF1 (BioGRID) [PMID 29576527].
ZUP1 interacts with RPA1 (BioGRID) [PMID 29476094, 29563501, 29576527, 29576528]; RPA2 (BioGRID) [PMID 29476094, 29563501, 29576527]; RPA3 (BioGRID) [PMID 29476094, 29563501, 29576527]; RPGRIP1L (BioGRID) [PMID 29576527]; RPS21 (IntAct/BioGRID) [PMID 25416956]; RPS27A (BioGRID) [PMID 29563501]; SERPINB12 (BioGRID) [PMID 29563501]; SHCBP1 (IntAct/BioGRID/HPRD) [PMID 16189514]; SHMT2 (BioGRID) [PMID 22658674]; SSBP1 (BioGRID) [PMID 29476094]; SZT2 (BioGRID) [PMID 29576527]; TCEAL1 (IntAct/BioGRID) [PMID 26186194, 28514442, 29476094, 33961781]; TEFM (BioGRID) [PMID 29576527]; TFAM (BioGRID) [PMID 29576527]; TGM1 (BioGRID) [PMID 29563501]; TGM3 (BioGRID) [PMID 29563501]; TIMELESS (BioGRID) [PMID 29576527]; TIMP3 (BioGRID) [PMID 29576527]; TJP1 (BioGRID) [PMID 29576527]; TJP2 (BioGRID) [PMID 29576527]; TRIM28 (BioGRID) [PMID 29563501]; TUBA1A (BioGRID) [PMID 29563501]; TUBB (BioGRID) [PMID 29563501]; TUBB1 (BioGRID) [PMID 29563501]; TUBB2A (BioGRID) [PMID 29563501].
ZUP1 interacts with TUBB3 (BioGRID) [PMID 29563501]; TUBB4A (BioGRID) [PMID 29563501]; UACA (BioGRID) [PMID 29576527]; UBA52 (BioGRID) [PMID 29563501]; UBB (BioGRID) [PMID 29563501]; UBC (BioGRID) [PMID 29476094, 29563501, 29576527, 29576528]; UBR4 (BioGRID) [PMID 29563501]; UBR5 (BioGRID) [PMID 29476094, 29563501, 29576527]; USP11 (BioGRID) [PMID 29476094, 29563501]; UTRN (BioGRID) [PMID 29576527]; VIM (BioGRID) [PMID 29563501]; VPS11 (BioGRID) [PMID 29576527]; VPS16 (BioGRID) [PMID 29576527]; VPS18 (BioGRID) [PMID 29576527]; VPS26C (BioGRID) [PMID 29576527]; VPS33A (BioGRID) [PMID 29576527]; VPS39 (BioGRID) [PMID 29576527]; VPS41 (BioGRID) [PMID 29576527]; VPS51 (BioGRID) [PMID 29576527]; VPS52 (BioGRID) [PMID 29576527]; VPS53 (BioGRID) [PMID 29576527]; VPS54 (BioGRID) [PMID 29576527]; WDHD1 (BioGRID) [PMID 29576527]; XPO1 (BioGRID) [PMID 29563501]; ZSWIM8 (BioGRID) [PMID 29576527].